Organism: Drosophila melanogaster
Source: FlyEnrichr library GO Biological Process GeneRIF Predicted zscore
Set type: genes predicted for the term from their co-expression with genes already linked to it

Genes (97):
- loqs (loquacious)
- robo3 (roundabout 3)
- futsch (futsch)
- Lar (Leukocyte-antigen-related-like)
- Sidpn (similar to Deadpan)
- eys (eyes shut)
- List (Lithium-inducible SLC6 transporter)
- fwe (flower)
- bchs (blue cheese)
- trp (transient receptor potential)
- tau (tau)
- cpx (complexin)
- fred (friend of echinoid)
- Schip1 (Schwannomin interacting protein 1)
- Fbxl4 (F box and leucine-rich-repeat gene 4)
- Cadps (Calcium-dependent secretion activator)
- Csas (CMP-sialic acid synthase)
- Rbp (RIM-binding protein)
- hook (hook)
- lap (like-AP180)
- Eph (Eph receptor tyrosine kinase)
- Ggamma1 (G protein gamma subunit 1)
- Pur-alpha (Purine-rich binding protein-alpha)
- Hs3st-B (Heparan sulfate 3-O sulfotransferase-B)
- sns (sticks and stones)
- bdl (borderless)
- Shal (Shaker cognate l)
- miple1 (midkine and pleiotrophin 1)
- nwk (nervous wreck)
- Galphaq (G protein alpha subunit q)
- Ten-a (Tenascin accessory)
- Ddc (Dopa decarboxylase)
- comt (comatose)
- slgA (sluggish A)
- Lrrk (Leucine-rich repeat kinase)
- wit (wishful thinking)
- stops (slow termination of phototransduction)
- Lis-1 (Lissencephaly-1)
- EndoB (Endophilin B)
- unc-104 (uncoordinated-104)
- gogo (golden goal)
- Csp (Cysteine string protein)
- Galphao (G protein alpha subunit o)
- CASK (CASK)
- Cds (CDP-diacylglycerol synthase)
- RabX4 (RabX4)
- Atpalpha (Na pump alpha subunit)
- Nrx-1 (Neurexin 1)
- Oamb (Octopamine receptor in mushroom bodies)
- Scgbeta (Sarcoglycan beta)
- Octalpha2R (alpha2-adrenergic-like octopamine receptor)
- sdt (stardust)
- ninaB (neither inactivation nor afterpotential B)
- mGluR (metabotropic Glutamate Receptor)
- Pkn (Protein kinase N)
- unc-13 (unc-13)
- Tace (tace)
- Aplip1 (APPL-interacting protein 1)
- nSyb (neuronal Synaptobrevin)
- Lrp4 (LDL receptor related protein 4)
- Hs3st-A (Heparan sulfate 3-O sulfotransferase-A)
- Culd (CUB and LDLa domain)
- norpA (no receptor potential A)
- Nep4 (Neprilysin 4)
- rdgB (retinal degeneration B)
- Sik2 (Salt-inducible kinase 2)
- 5-HT2B (5-hydroxytryptamine (serotonin) receptor 2B)
- Rtnl1 (Reticulon-like1)
- CaMKII (Calcium/calmodulin-dependent protein kinase II)
- Nlg2 (Neuroligin 2)
- Cow (Carrier of Wingless)
- Nep3 (Neprilysin 3)
- Appl (beta amyloid protein precursor-like)
- ths (thisbe)
- Tusp (tusp)
- Dlip3 (Dorsal interacting protein 3)
- stmA (stambha A)
- Zyx (Zyxin)
- ICA69 (Islet cell autoantigen 69 kDa)
- alphaSnap (alpha Soluble NSF attachment protein)
- cmpy (crimpy)
- repo (reversed polarity)
- Syt4 (Synaptotagmin 4)
- Snap25 (Synaptosomal-associated protein 25kDa)
- Ace (Acetylcholine esterase)
- shi (shibire)
- Actbeta (Activin-beta)
- ninaC (neither inactivation nor afterpotential C)
- Mob2 (Mob2)
- aPKC (atypical protein kinase C)
- Rab3 (Rab3)
- Sema1a (Semaphorin 1a)
- wnd (wallenda)
- Syt1 (Synaptotagmin 1)
- chn (charlatan)
- Pph13 (PvuII-PstI homology 13)
- brp (bruchpilot)

Gene list: histamine biosynthetic process (GO:0001694)
